Set: posterior intralaminar nucleus
Species: Mus musculus (genes given as human orthologs)
Database: Harmonizome dataset Allen Brain Atlas Adult Mouse Brain Tissue Gene Expression Profiles
Set type: tissue
Association: gene-tissue associations by differential expression of gene across tissues
Measurement: gene expression by in situ hybridization

High expression (531):
SLCO1B3, OAZ3, PSTPIP1, TRIP13, EPHA2, NCAPG, ACTL9, STAG3, GHDC, IER3, ZNF665, PLIN1, MAP3K21, GFRA4, PTPN11, MEX3C, TSGA13, LHFPL2, C16orf96, ALK, PRDM6, GTF2H4, LYPD6, SCG5, ADGRF5,
B4GALT5, MYO15A, NME6, MECP2, SENP8, NUDT13, KNTC1, XYLT2, WNT5B, C4orf51, NSMCE2, LCP2, INSC, CES5A, AOC3, IL9R, BOD1L1, DIO1, CEMIP2, TXNRD1, UCHL1, BTBD16, BPIFB3, HSF2BP, NADK2,
NECAP2, RNF220, PRC1, SLFNL1, PPIE, YWHAQ, BACE2, GABRA4, TEKTL1, LSM11, RCN3, TPX2, LYPD6B, CBLN4, PLCB4, CD44, EML1, DPY19L2, PTGER3, KLHL25, GGPS1, CD93, SLITRK3, IFT57, PEX2,
VAC14, EPHA1, OR1J1, DIPK1C, DDX20, RPGR, SNX29, AMN, FAM110B, FZD5, SLC25A37, SCUBE2, LRRD1, RGS16, STOML3, TTC19, SYP, GDPD5, VWDE, SLFN12L, IRF6, GPR4, CHRNB2, SLC22A2, GABRB2,
ZNF423, ZCCHC7, GPR12, EFNA4, CLDND2, STX5, IRAG1, CENPP, ZSCAN5B, RCCD1, TIPARP, CAVIN4, SCARF1, PRKD1, DNAI1, GDF11, ZDHHC22, ZSCAN21, PRAP1, CTNNA2, DIXDC1, CLEC14A, C9orf152, ADAMTS15, AGFG1,
DUSP12, TBC1D25, ARL14EP, GIP, SCN2B, SECISBP2L, DUOX1, IL1RAP, ABHD12B, AMOTL1, SPATS1, ADARB1, SLC29A1, KDM3B, GALK2, RBMS3, TAFA4, NOTO, FGF16, SNAPC2, LRFN3, RIPPLY2, BOK, HLF, PLGRKT,
TNNT1, OXNAD1, SPTLC2, EVA1B, WFDC1, SYTL3, MRPL51, TSPAN14, TEX47, THAP7, ZP2, KLK10, REEP2, WNT4, SNAPC5, PDP1, ZSWIM2, CHRNE, TUBD1, RNF112, PPP2CB, ARSJ, SYT9, SORBS1, RAMP3,
C1QTNF6, CRYBG1, SYNJ2, IL15RA, CLCF1, AKAP13, CTSW, MB21D2, KREMEN2, SHD, ADGRF1, LSS, CHST2, CXorf65, CHST3, RHOB, TDP1, NRIP2, FEN1, RTP1, ELMO1, SLC12A8, TH, AXIN2, SHISAL1,
OTOP3, CTRC, TAF1, BPIFA1, MRGBP, CSNK2A2, NSMF, TLCD4, MYH13, LRRTM1, TACC3, APOLD1, STX2, AGR2, CGA, PLEC, CYP27B1, ARHGAP29, BCOR, RRAD, NT5DC3, DCBLD2, IFNB1, ERCC8, SYT8,
CNIH3, RHBDL2, MEGF9, ITGB2, DDHD2, MICAL2, ARL5C, NELL1, MRPS28, ACKR3, GRID2IP, SASH1, SPAM1, PDZD8, TMEM258, UGT2A1, MIEF2, BTBD6, PCDHB12, TRIM65, ANGPTL2, F13B, DISP3, VANGL1, ZSCAN22,
CNKSR3, TRIM17, PRKCD, MGST3, HEXIM1, TCF7L2, SLC35E2B, YBEY, NTNG1, SACK1C, CTNND1, EPS15, CLIC6, AFAP1, UNKL, TOR1AIP2, GJC1, RABEPK, ZFAT, SLC7A13, DDX4, CIMIP4, CCNE1, LCN8, PPP2R5D,
VASH2, OPN3, HSD17B1, DDX28, RAP1GAP, RAB37, TANC1, ARL9, PRDX4, GTF2IRD1, ROBO1, GBA2, CDK1, PPARD, SOCS6, GGT7, UNC45B, UGT2A3, HES3, AKR1E2, MYO5A, TMEM150A, KIRREL1, MED12L, PEMT,
TRMT10C, PHAF1, STRBP, SLC28A1, OR4C45, CLMN, PPARA, RNF138, PRSS57, CDK5RAP2, GPR153, BUB1B, STYXL2, ARAP3, SRPK3, L1CAM, ZNF22, PLEKHG1, ZMAT4, SYT7, CYP46A1, ARHGEF2, CHML, YDJC, CDYL,
SAMD5, CADM4, LRTM2, OR10J5, GLMN, CORO2A, ENPP4, RECQL4, FOXM1, EXTL3, RIMS3, ADAMTS19, LHFPL4, SLC66A1, TGM5, BICDL1, LRTM1, ADAMTS1, LOXL3, UPK1A, OXR1, APOA1, FPR2, COL15A1, CACNA1C,
SH3D19, PTPN3, LTB4R, PCCB, PLXNB3, SVOPL, DCLK2, C1orf174, TXK, ERO1B, STPG4, SEMA5B, PALM2AKAP2, AMBP, FKBP10, TBC1D23, MAK, NLN, NR3C1, MRPS9, HEXA, FZD2, SOCS2, PLCXD2, HS6ST1,
SLC24A2, LMNTD2, GRK3, PPP2R2D, TTLL10, RGS13, TRPM6, TNFRSF11A, RGS8, CACNA1B, BUD23, GKN2, AMTN, RAB3C, KCNC2, PHAX, EML3, SLC6A13, RAD23A, SURF6, FBXL17, ZNF804A, NT5C1B, CNGA2, TMEM273,
ZNF296, OLR1, YWHAH, CBLN2, FBXO9, SLC4A9, CTPS1, PRKG2, ZNF467, TPPP2, RIBC1, KDELR2, DRD5, C1orf159, OSBPL3, POU5F2, EDIL3, MAP1B, GALNT14, ADARB2, OR52I2, SIRT7, SPOCK3, ADAMTS13, RAB4A,
CERCAM, SERPINB9, GABBR2, HMMR, RGP1, FZD10, KRT15, PXMP4, RIMOC1, ZDHHC12, TMEM163, LEF1, PCDHA1, ALDH3A1, CCDC136, SLC23A2, LLGL1, GCFC2, SLITRK6, LYPLAL1, CCDC146, SLC6A7, ZBTB38, CEND1, LTO1,
SMTN, KCNJ9, GSS, GPAT2, PTPN4, GJB4, LHFPL6, SDK2, DNAJC6, NT5E, PDCD1, ACOT13, BICDL2, NCF1, SPATA3, MAU2, RNF6, SERPINE1, PKD1L1, IGSF23, ANAPC7, NANOS3, RHOU, TEX26, SEPTIN10,
ACSL3, TAGLN3, LAMB1, ELOVL7, NKAIN2, C11orf52, ABRACL, ATP2A2, TBC1D14, CHRNA4, SDHAF2, DSCAM, CACHD1, HAGH, PAXX, GALR2, RASL11A, CACNB2, OCIAD2, CDKL1, SFTPD, PUS7, ERRFI1, SLC36A4, WDR91,
CHFR, RC3H1, TMEM86B, RHBDD3, SHISA9, IQCE, VWCE, NRIP3, ZNF395, ARHGAP21, HOXC11, DNAAF19, NFKB1, SLC28A3, FAM20C, UNC119B, GABRD, CENPC, TMEM45B, ATXN7L2, TMEM222, SAYSD1, CACNA1G, IFT43, TSHB,
ENTREP1, FMO2, ITGA7, GCKR, ATAD5, FGF12

Low expression (344):
PLPPR1, OR5I1, CYP24A1, LAYN, ZNF446, EXPH5, PRKAA2, DPP3, LRRK2, GDF9, NDST3, C17orf67, AQR, SIM1, AOX1, CFI, ATL2, LCLAT1, TADA2A, BOLL, ZNF474, ASB11, CCT6B, GAB2, MMD2,
CCRL2, ALOX12B, SPEF2, HPCAL1, KERA, ZBTB7C, LRIT1, CRISPLD1, SLC30A10, GATA4, MRPS18C, PSMD12, CBLIF, TLE4, THBS2, SNTA1, ADGRA3, TAAR6, FABP6, ACVR2A, ADRA2C, ADH1C, EIF4ENIF1, USB1, EPHX1,
GABRA2, ISLR, TMEM255B, SLC67A2, SH3TC1, RABL3, SNX5, IFIT1B, HPS4, PRDX6, TMEM178A, PDIA3, TG, AGFG2, ATP6V0A4, NEURL1, DDAH2, AKR1B1, FREM2, ADORA2A, SURF4, PPIL6, PPP2R1B, TTR, DNASE2,
NFIB, TST, FGF6, CCR8, SLC35D1, LGI4, RPL12, TERB2, PRR23A, RBP1, SLC9B1, ALDH4A1, NEK8, EML5, RBBP8, TMEM69, LGALS3, TMCO4, ASTE1, POP5, FBN1, CCDC171, PSMB6, SLC6A19, GPR87,
SYT5, TIGD4, MAPK15, PAFAH2, DHX29, DNAL1, ODAD4, TLR8, TAS2R7, SP110, IGFBP6, GCA, DTNA, TEX22, TMEM185B, SSBP3, OTOR, RNF139, NXN, GLYCTK, PLSCR1, KRT24, SIPA1L1, DMRTB1, XKR7,
CNRIP1, LAPTM4B, KDM5C, COX17, HEATR3, PRLHR, EPB41L1, COMMD1, SENP1, TNIP3, PIEZO2, TRPV1, LSMEM1, ZBBX, AEBP1, ST8SIA4, SLC15A3, ZDHHC13, PRSS22, BTG3, CIMIP5, HS1BP3, RAB7A, RSPO2, DKKL1,
MMP11, CUL7, TSN, C12orf60, GPAM, SFRP1, HYKK, GNS, NAPA, PDLIM4, RPS6KA2, CTDSPL, SOX6, CADM1, SLC39A12, GCC2, ATP13A3, OXA1L, CHST15, LIFR, CALML4, CENPH, BMP2K, ONECUT2, GBP7,
TRPC6, CNR1, CARM1, SALL3, STON2, HPGD, BTK, RBM47, MMP8, LAIR1, TIGD3, APOB, SNX11, ERCC6L, CEP192, OR4D5, AMPD1, ALPG, MPPED2, PALMD, PACRGL, RNF41, MYORG, PRSS38, RFX3,
MCEMP1, AKR1C3, RBIS, FBXW9, H2BC10, PPIL1, GPC6, GTF2E2, C2orf69, IL1RAPL2, SELL, CFL1, NDUFAF8, ZMIZ1, NID1, INHBC, GUCY2D, CCDC80, DENND3, SMAGP, TMEM109, GPR156, PIGC, GORASP1, NFIL3,
ANKRD35, SUCLG2, MRGPRX3, TFAP2B, ARMH1, HGS, B3GALT1, SLC12A6, ALDH16A1, TERB1, CHCHD6, SLC7A1, NFYA, GAD2, HYLS1, NUP93, YBX2, CDKN3, FAAP24, TMPRSS5, ELF3, SLC31A2, TMEM101, PCDHAC1, ADAM11,
TRPV2, EPGN, PID1, TMEM190, SUOX, SRGAP3, KLHDC7A, PADI1, DUSP18, FXYD1, NAGK, CRIPTO, COL6A1, CCDC182, MCTS1, PSPN, STXBP5L, TOR1A, YTHDF2, BCR, METTL3, TMEM107, DUOXA2, PARD3B, C1GALT1,
CBLC, TM4SF4, BMP5, HOXA7, TPRKB, HHAT, SLC24A4, CPA1, RPN1, TAS2R46, HTR5A, DMC1, GSE1, GET4, FANCG, ZBTB10, IFNE, GALNT7, COL4A6, FHL2, TP53RK, RNPS1, MARCHF4, STOM, AKAP14,
ACRV1, BTG1, FAIM, NUBP2, TAF6L, FASLG, SLC35F6, IRGM, PRDM16, UTRN, KBTBD2, ABHD5, MTARC2, TM2D2, ERN1, SLC2A12, SEPTIN6, SEMA3E, LAMP5, CLU, CROCC, POLL, OR4D6, LMNB2, TMTC1,
EPPIN, MRPL24, KLHL7, REX1BD, MYLIP, C18orf54, GPR45, RNASE2, VPS26B, ATP10B, CNOT8, BAZ1A, GCNT2, GCNT1, DHFR, PARM1, UTP25, GAD1, CHLSN
